Gene set: saline
Species: Homo sapiens
Database: Harmonizome dataset GeneRIF Biological Term Annotations
Set type: biological term
Association: gene-biological term associations from literature-supported statements describing functions of genes
Measurement: association by literature curation

Genes (8):
CLCN3, AQP2, ELANE, CST3, ADORA3, CHUK, SLC12A1, TNFSF11
